engulfment of apoptotic cell
Homo sapiens, Harmonizome dataset GO Biological Process Annotations 2025

The removal of the apoptotic cell by phagocytosis, by a neighboring cell or by a phagocyte. (Gene Ontology, GO_0043652)

Link: http://amigo.geneontology.org/amigo/term/GO:0043652
Set type: biological process
Association: gene-biological process associations from curated gene annotations
Measurement: association by literature curation

Genes (7):
ADGRB1, MEGF10, THBS1, XKR4, XKR6, XKR7, XKR8
